Common Myeloid progenitor - Bone Marrow
Homo sapiens, Enrichr library HuBMAP ASCTplusB augmented 2022

Set type: marker genes of a cell type
Resource: https://hubmapconsortium.github.io/ccf-asct-reporter/

Genes (104):
- TESPA1 (thymocyte expressed, positive selection associated 1)
- EEF1A1 (eukaryotic translation elongation factor 1 alpha 1)
- PLPPR3 (phospholipid phosphatase related 3)
- DMTN (dematin actin binding protein)
- SEPTIN5 (septin 5)
- SERPINB1 (serpin family B member 1)
- CDH26 (cadherin 26)
- TPSAB1 (tryptase alpha/beta 1)
- KEL (Kell metallo-endopeptidase (Kell blood group))
- RPS20 (ribosomal protein S20)
- GCSAML (germinal center associated signaling and motility like)
- STAB1 (stabilin 1)
- GAPDH (glyceraldehyde-3-phosphate dehydrogenase)
- KIT (KIT proto-oncogene, receptor tyrosine kinase)
- TPSD1 (tryptase delta 1)
- NUTM2D (NUT family member 2D)
- SYNGAP1 (synaptic Ras GTPase activating protein 1)
- GRB10 (growth factor receptor bound protein 10)
- PROSER2 (proline and serine rich 2)
- EMID1 (EMI domain containing 1)
- CPXM1 (carboxypeptidase X, M14 family member 1)
- CBX2 (chromobox 2)
- NHSL3 (NHS like 3)
- LDB1 (LIM domain binding 1)
- RPLP0 (ribosomal protein lateral stalk subunit P0)
- DLG4 (discs large MAGUK scaffold protein 4)
- GP1BA (glycoprotein Ib platelet subunit alpha)
- GPR141 (G protein-coupled receptor 141)
- TAL1 (TAL bHLH transcription factor 1, erythroid differentiation factor)
- DIPK1B (divergent protein kinase domain 1B)
- ZNF77 (zinc finger protein 77)
- CD244 (CD244 molecule)
- SVOPL (SVOP like)
- GBGT1 (globoside alpha-1,3-N-acetylgalactosaminyltransferase 1 (FORS blood group))
- SLC18A2 (solute carrier family 18 member A2)
- NYNRIN (NYN domain and retroviral integrase containing)
- RPS6 (ribosomal protein S6)
- KLF1 (KLF transcription factor 1)
- FSCN1 (fascin actin-bundling protein 1)
- RPL4 (ribosomal protein L4)
- FAM124B (family with sequence similarity 124 member B)
- CHST10 (carbohydrate sulfotransferase 10)
- MLC1 (modulator of VRAC current 1)
- GFI1B (growth factor independent 1B transcriptional repressor)
- MEX3B (mex-3 RNA binding family member B)
- HPGDS (hematopoietic prostaglandin D synthase)
- GIPC3 (GIPC PDZ domain containing family member 3)
- IL33R (interleukin 33 receptor)
- RPS15A (ribosomal protein S15a)
- ASB9 (ankyrin repeat and SOCS box containing 9)
- MBOAT1 (membrane bound glycerophospholipid O-acyltransferase 1)
- RPL15 (ribosomal protein L15)
- GATA2 (GATA binding protein 2)
- CPA3 (carboxypeptidase A3)
- ITGA2B (integrin subunit alpha 2b)
- GRIK5 (glutamate ionotropic receptor kainate type subunit 5)
- TPSB2 (tryptase beta 2)
- PRKCQ (protein kinase C theta)
- ST3GAL4 (ST3 beta-galactoside alpha-2,3-sialyltransferase 4)
- SUCNR1 (succinate receptor 1)
- SLC27A2 (solute carrier family 27 member 2)
- EFHC2 (EF-hand domain containing 2)
- ITGA9 (integrin subunit alpha 9)
- NT5M (5',3'-nucleotidase, mitochondrial)
- RAB44 (RAB44, member RAS oncogene family)
- RPL26 (ribosomal protein L26)
- SPIN4 (spindlin family member 4)
- RPL14 (ribosomal protein L14)
- MICALL2 (MICAL like 2)
- OR2W3 (olfactory receptor family 2 subfamily W member 3)
- ST8SIA6 (ST8 alpha-N-acetyl-neuraminide alpha-2,8-sialyltransferase 6)
- PRDM11 (PR/SET domain 11)
- NTRK1 (neurotrophic receptor tyrosine kinase 1)
- CYTL1 (cytokine like 1)
- PKN3 (protein kinase N3)
- TIE1 (tyrosine kinase with immunoglobulin like and EGF like domains 1)
- RP11-872D17.8
- FADS2 (fatty acid desaturase 2)
- SLC45A3 (solute carrier family 45 member 3)
- ATP7B (ATPase copper transporting beta)
- ANK1 (ankyrin 1)
- GATA1 (GATA binding protein 1)
- SPNS2 (SPNS lysolipid transporter 2, sphingosine-1-phosphate)
- DNAJC6 (DnaJ heat shock protein family (Hsp40) member C6)
- SLC25A15 (solute carrier family 25 member 15)
- CLEC12A (C-type lectin domain family 12 member A)
- HDC (histidine decarboxylase)
- KCNK5 (potassium two pore domain channel subfamily K member 5)
- ZNF792 (zinc finger protein 792)
- DNMT3B (DNA methyltransferase 3 beta)
- CRACD (capping protein inhibiting regulator of actin dynamics)
- TNIK (TRAF2 and NCK interacting kinase)
- SLC24A3 (solute carrier family 24 member 3)
- TMEM201 (transmembrane protein 201)
- RPL3 (ribosomal protein L3)
- HBD (hemoglobin subunit delta)
- TFR2 (transferrin receptor 2)
- P2RY1 (purinergic receptor P2Y1)
- HNRNPA1 (heterogeneous nuclear ribonucleoprotein A1)
- RACK1 (receptor for activated C kinase 1)
- RAVER1 (ribonucleoprotein, PTB binding 1)
- COPG2 (coat protein complex I subunit gamma 2)
- MEST (mesoderm specific transcript)
- HYAL3 (hyaluronidase 3)
